Organism: Caenorhabditis elegans
Source: WormEnrichr library Phenotypes WormBase 2018
Set type: genes associated with a phenotype

Genes (59):
ppfr-1 hlh-29 rnt-1 puf-5 lin-9 arp-1 bli-4 spe-11 hlh-28 tbx-8 puf-7 let-523 ooc-5 F25B3.5 rad-51 gsk-3 cogc-1 him-3 gna-1 K04F10.8 tbg-1 emb-4 puf-10 Y39G10AR.11 pcyt-2.1
pold-1 puf-6 mbk-2 zyg-9 him-10 fat-2 pkc-3 sup-42 ooc-3 pph-4.1 sel-8 par-4 mei-1 unc-116 oac-39 spe-3 mex-3 pat-11 nhr-60 dapk-1 rpb-5 age-1 him-5 ppfr-2 unc-45
pph-4.2 EEED8.3 mel-26 pho-1 drh-3 gspd-1 ppfr-4 mdt-15 ify-1

Gene set: failure to hatch WBPhenotype:0000351
